SW48_LARGE_INTESTINE
Homo sapiens, Harmonizome dataset CCLE Cell Line Proteomics

Colon Adenocarcinoma cell line (Cancer Cell Line Encyclopedia)

Link: https://depmap.org/portal/cell_line/SW48_LARGE_INTESTINE
Set type: cell line
Association: gene-cell line associations by differential expression of genes across cell lines
Measurement: protein expression by mass spectrometry

Genes (328):
BUB1B, CCZ1, PGS1, DNTTIP1, PEX13, DLG3, TARS3, SSH2, ELF2, MAP2, FLVCR1, DNLZ, TRIM32, HLA-B, GTF3C6, KMT2E, NXT2, WASHC4, C3, PHKA2, COX6A1, GPSM2, ANAPC11, CFDP1, GNPTG,
ZHX1, PARP2, PAX6, SHOC2, TAB3, C6orf89, VCAM1, AKR1B15, TFAP2C, DCAF8, TAX1BP1, GNL3, TBCK, TMEM141, AP1S2, HNRNPU, MAPK7, ZMYND11, CBFB, ABHD6, STAU2, MAGEC2, LRRC20, CCDC71L, GARS1,
ALG12, MED13, NUCB1, UGT1A10, RARS1, SLC7A6OS, BCKDHB, B4GALT5, BCAT1, KRT10, PSMD3, PSAT1, DCAF13, SLIT1, C19orf47, CCL13, ARV1, FBXL15, ROR1, MED22, POLR2I, TMEM102, EHD3, MAGEA10, CRKL,
ADNP, ANKS1A, UVSSA, PDCD2, RBM26, BLOC1S4, NOP56, FBXO2, FNIP1, ARHGAP21, COMMD4, FAM32A, SLC25A32, UBE2Q1, MRPS22, EPG5, PTEN, TOR1A, BANP, RBM4B, EMC2, TBC1D22B, ANGEL2, DCP2, MARS1,
GATM, ANKRD11, INO80, TIMM10B, CISD1, KRAS, SART1, ERAL1, ZC3H15, VPS13B, EMSY, COXFA4L3, MIMS2, ADGRE5, OSGEP, DARS1, MBTPS1, LMO7, RPS3A, CHSY1, CPSF6, FOXP1, ERCC4, STIP1, METTL14,
GID4, MID1IP1, ZNF277, KLHDC2, HLA-A, GNA13, CASP4, TCEA3, CBLL1, RPS6KC1, SIRT3, TMF1, TAOK2, CTSF, KMT2D, FOXRED2, PIK3R2, RIMOC1, FSCN1, IREB2, TUBB4B, MANSC1, ZNF22, MRI1, HCLS1,
RBMX2, MAPK10, SRRM1, ZCRB1, AFF4, BIN1, TTC28, ANKH, IDH3A, HSPH1, DSCC1, HSP90AB1, KIF20A, GJA1, ELAPOR1, MYORG, KCTD15, PIK3R4, RABGGTB, PSMD13, EIF4G1, CYB5R3, SYNE1, ANKRD31, TOP1,
EPHA7, MYH3, RMI2, RAB21, PAN2, RELB, HMGCS1, SF3B3, CEACAM1, UBE2Z, LARS1, GOLGA2, PRKAG1, EVL, PPIA, SEPHS2, VPS35L, CC2D1B, OSBPL1A, SULF2, TMEM192, MYO1B, ILF2, MACF1, RIDA,
DCTN6, SUZ12, KRT6A, CEP250, STRBP, DDX27, ARHGAP12, TRPM7, RALGPS2, NFATC1, AMIGO2, AAGAB, GPD2, CADM4, UTP18, MYO19, HLA-C, XRCC3, SDHAF2, NBAS, KIF2C, AGPAT4, PPM1B, LEMD3, OSBP2,
NSD2, PPFIBP2, PPHLN1, EPB41L3, MCM2, HDGFL3, ABCD4, ARHGAP1, MAP1B, PSMA3, RPL34, HK2, C9orf78, MAP4, NMNAT1, RABEPK, MTHFD1L, MYO1C, SOAT1, KAZN, ACAT2, GPX8, MMP15, P3H4, CLINT1,
E4F1, APOBR, SYNE2, ETV6, TRUB1, RPS20, DYNC1I2, USF1, CNPY2, SRGAP3, SLC12A6, NCOA2, SH2B1, TFRC, ATP2A2, UBAC2, GSTT2, USP14, NRIP1, FBLN1, DNAAF5, ARHGAP45, MCFD2, DTX2, HDHD3,
SPRYD4, FRRS1, MTG2, WDR77, ZER1, ASB9, PSMC1, ACTG1, NDUFV3, DDX12P, CIAO1, NOP16, CRACDL, GDPGP1, ARHGAP31, PNPLA8, PPIE, UCHL5, BLM, CUL2, SLMAP, EPPK1, AEBP2, BBX, ERF,
CHEK1, TLE3, EPRS1, LSM14B, SNRPB2, FHIP2A, C1R, FXR1, ACTN1, GMDS, XRCC4, SNX12, SET, PGM2L1, COL6A2, NCAPH, TMX4, LRP6, MARCHF7, MED31, PALLD, GNA11, TADA3, BNIP1, PDCD10,
SULT1A1, COPS4, DYNC2H1
